# AMP transmembrane transporter activity (GO:0080122)

Organism: Homo sapiens
Source: miEAA, GO Annotations indirect mature

microRNAs (23):
hsa-miR-1224-3p, hsa-miR-1260a, hsa-miR-1260b, hsa-miR-196a-5p, hsa-miR-2276-5p, hsa-miR-2681-3p, hsa-miR-375-3p, hsa-miR-4433a-3p, hsa-miR-4433b-5p, hsa-miR-4469, hsa-miR-4496, hsa-miR-4768-3p, hsa-miR-526b-5p, hsa-miR-532-3p, hsa-miR-551b-5p, hsa-miR-5684, hsa-miR-642a-5p, hsa-miR-6511a-3p, hsa-miR-6511b-3p, hsa-miR-6750-3p, hsa-miR-6892-3p, hsa-miR-766-5p, hsa-miR-96-3p
